Relations of Homo sapiens HAVCR1 in curated interaction databases, through Pathway Commons

HAVCR1 interacts with ABCG2 (BioGRID) [PMID 29742433]; ACVR1B (BioGRID) [PMID 29742433]; ATF2 (BIND) [PMID 15546613]; ATP1A1 (BioGRID) [PMID 29742433]; ATP1B1 (BioGRID) [PMID 29742433]; CDC6 (BIND) [PMID 16109380]; CSNK2A1 (BIND) [PMID 15893730]; CSNK2B (BIND) [PMID 15893730]; CTDP1 (BIND) [PMID 15893730]; DDR2 (BioGRID) [PMID 29742433]; DNAJA3 (BioGRID) [PMID 29742433]; DR1 (BIND) [PMID 15893730]; DRAP1 (BIND) [PMID 15893730]; DYNLT1 (BioGRID) [PMID 29693725]; E2F1 (BIND) [PMID 15706352]; E2F2 (BIND) [PMID 15706352]; E2F3 (BIND) [PMID 15706352]; E2F4 (BIND) [PMID 11799067, 15525513, 15706352, 15782160]; ERCC3 (BIND) [PMID 15893730]; FOXM1 (BIND) [PMID 15654331]; FYN (BioGRID) [PMID 29742433]; GABARAP (BioGRID) [PMID 29693725]; GTF2F1 (BIND) [PMID 15893730]; HNF1A (BIND) [PMID 14988562]; IGHA1 (IntAct) [PMID 17229699].
HAVCR1 interacts with ITCH (BioGRID) [PMID 29742433]; JUN (BIND) [PMID 15546613]; KDM5A (BIND) [PMID 15949438]; MCM5 (BIND) [PMID 16109380]; MED23 (BIND) [PMID 15893730]; MYC (BIND) [PMID 15944709]; NDFIP1 (BioGRID) [PMID 29742433]; NEDD4L (BioGRID) [PMID 29742433]; ORC1 (BIND) [PMID 16109380]; ORC2 (BIND) [PMID 16109380]; ORC4 (BIND) [PMID 16109380]; PALS1 (IntAct) [PMID 33845483]; PI4K2A (BioGRID) [PMID 29742433]; POLR2A (BIND) [PMID 15899964]; POLR2D (BIND) [PMID 15893730]; RB1 (BIND) [PMID 15949438]; RBL2 (BIND) [PMID 15525513, 15949438]; RHOBTB1 (BIND) [PMID 15949438]; RPS27A (BioGRID) [PMID 29742433]; SEMA4A (HPRD) [PMID 12893810]; SLC12A3 (BioGRID) [PMID 29742433]; SNX17 (BioGRID) [PMID 29742433]; SNX6 (BioGRID) [PMID 29742433]; STAM (BioGRID) [PMID 29742433]; STAT5A (BIND) [PMID 15735688].
HAVCR1 interacts with STUB1 (BioGRID) [PMID 29742433]; SUB1 (BIND) [PMID 15893730]; TAF1 (BIND) [PMID 15899964]; TBP (BIND) [PMID 15893730]; TFRC (BioGRID) [PMID 29742433]; TGFBR1 (BioGRID) [PMID 29742433]; TNFRSF10B (BioGRID) [PMID 29742433]; UBA52 (BioGRID) [PMID 29742433]; UBB (BioGRID) [PMID 29742433]; UBC (BioGRID) [PMID 29742433, 32641828]; UBQLN4 (IntAct/BioGRID/HPRD) [PMID 16713569]; WWP2 (BioGRID) [PMID 29742433]; YWHAE (BioGRID) [PMID 29742433].